MAP3K2
Homo sapiens, Harmonizome dataset KEA Substrates of Kinases

mitogen-activated protein kinase kinase kinase 2. The protein encoded by this gene is a member of serine/threonine protein kinase family. This kinase preferentially activates other kinases involved in the MAP kinase signaling pathway. This kinase has been shown to directly phosphorylate and activate Ikappa B kinases, and thus plays a role in NF-kappa B signaling pathway. This kinase has also been found to bind and activate protein kinase C-related kinase 2, which suggests its involvement in a regulated signaling process. [provided by RefSeq, Jul 2008] (NCBI Entrez Gene Database, 10746)

Link: http://www.ncbi.nlm.nih.gov/gene/10746
Set type: kinase
Association: substrate-kinase associations from low-throughput or high-throughput phosphoproteomics data
Measurement: association by data aggregation

Genes (10):
- MAP3K2 (mitogen-activated protein kinase kinase kinase 2)
- MAPK1 (mitogen-activated protein kinase 1)
- MAPK3 (mitogen-activated protein kinase 3)
- MAPK8 (mitogen-activated protein kinase 8)
- PKN2 (protein kinase N2)
- PROK2 (prokineticin 2)
- RIPK4 (receptor interacting serine/threonine kinase 4)
- SFN (stratifin)
- SH2D2A (SH2 domain containing 2A)
- SMURF1 (SMAD specific E3 ubiquitin protein ligase 1)
